Relations of Homo sapiens LINC00479 in curated interaction databases, through Pathway Commons

LINC00479 interacts with CTNNB1 (BIND) [PMID 15304487]; DENND4A (BIND) [PMID 14980218]; E2F4 (BIND) [PMID 15525513, 15782160]; ESR1 (BIND) [PMID 15304487, 15345050, 16009131]; FOXA1 (BIND) [PMID 16009131]; H3-4 (BIND) [PMID 15680324]; H4C1 (BIND) [PMID 15345777]; H4C11 (BIND) [PMID 15345777]; H4C12 (BIND) [PMID 15345777]; H4C13 (BIND) [PMID 15345777]; H4C14 (BIND) [PMID 15345777]; H4C15 (BIND) [PMID 15345777]; H4C16 (BIND) [PMID 15345777]; H4C2 (BIND) [PMID 15345777]; H4C3 (BIND) [PMID 15345777]; H4C4 (BIND) [PMID 15345777]; H4C5 (BIND) [PMID 15345777]; H4C6 (BIND) [PMID 15345777]; H4C8 (BIND) [PMID 15345777]; H4C9 (BIND) [PMID 15345777]; HEATR6 (BIND) [PMID 16009131]; MED1 (BIND) [PMID 15989967]; MED11 (BIND) [PMID 15989967]; MED19 (BIND) [PMID 15989967]; MED21 (BIND) [PMID 15989967].
LINC00479 interacts with MED25 (BIND) [PMID 15989967]; PADI4 (BIND) [PMID 15345777]; POLR2A (BIND) [PMID 15899964, 16009131]; RBL2 (BIND) [PMID 15525513]; SP1 (BIND) [PMID 14980218]; TAF1 (BIND) [PMID 15899964]; TP53 (BIND) [PMID 14980218].